Organism: Homo sapiens
Source: miEAA, GO Annotations indirect mature

microRNAs (1039):
hsa-let-7a-2-3p hsa-let-7a-3p hsa-let-7a-5p hsa-let-7b-3p hsa-let-7b-5p hsa-let-7c-5p hsa-let-7d-5p hsa-let-7e-5p hsa-let-7f-1-3p hsa-let-7f-5p hsa-let-7g-3p hsa-let-7g-5p hsa-let-7i-5p hsa-miR-1-3p hsa-miR-100-5p hsa-miR-103a-3p hsa-miR-105-5p hsa-miR-106a-3p hsa-miR-106a-5p hsa-miR-106b-3p hsa-miR-106b-5p hsa-miR-107 hsa-miR-10a-5p hsa-miR-10b-3p hsa-miR-10b-5p
hsa-miR-1193 hsa-miR-1197 hsa-miR-1200 hsa-miR-1204 hsa-miR-122-3p hsa-miR-122-5p hsa-miR-1224-3p hsa-miR-1225-3p hsa-miR-1226-3p hsa-miR-1229-3p hsa-miR-122b-3p hsa-miR-1231 hsa-miR-1233-3p hsa-miR-1233-5p hsa-miR-1236-3p hsa-miR-1238-3p hsa-miR-124-3p hsa-miR-1245a hsa-miR-1245b-5p hsa-miR-1247-3p hsa-miR-1249-5p hsa-miR-1250-3p hsa-miR-1251-3p hsa-miR-1252-3p hsa-miR-1252-5p
hsa-miR-1253 hsa-miR-1255a hsa-miR-1255b-5p hsa-miR-125a-3p hsa-miR-125a-5p hsa-miR-125b-2-3p hsa-miR-125b-5p hsa-miR-126-3p hsa-miR-126-5p hsa-miR-1262 hsa-miR-1267 hsa-miR-127-5p hsa-miR-1271-5p hsa-miR-1273h-5p hsa-miR-1275 hsa-miR-1277-5p hsa-miR-1279 hsa-miR-128-1-5p hsa-miR-128-2-5p hsa-miR-128-3p hsa-miR-1287-5p hsa-miR-129-5p hsa-miR-1293 hsa-miR-1294 hsa-miR-1295b-3p
hsa-miR-1296-5p hsa-miR-1298-3p hsa-miR-1302 hsa-miR-1304-3p hsa-miR-1304-5p hsa-miR-1305 hsa-miR-1306-5p hsa-miR-130a-3p hsa-miR-130a-5p hsa-miR-130b-3p hsa-miR-132-5p hsa-miR-1321 hsa-miR-1323 hsa-miR-1324 hsa-miR-133a-3p hsa-miR-1343-3p hsa-miR-1343-5p hsa-miR-135a-5p hsa-miR-135b-5p hsa-miR-136-3p hsa-miR-136-5p hsa-miR-138-5p hsa-miR-140-3p hsa-miR-141-3p hsa-miR-141-5p
hsa-miR-142-5p hsa-miR-143-5p hsa-miR-144-3p hsa-miR-145-3p hsa-miR-145-5p hsa-miR-146a-5p hsa-miR-146b-5p hsa-miR-147a hsa-miR-148a-3p hsa-miR-148b-3p hsa-miR-149-3p hsa-miR-149-5p hsa-miR-150-5p hsa-miR-151a-3p hsa-miR-152-3p hsa-miR-153-3p hsa-miR-155-3p hsa-miR-155-5p hsa-miR-15a-3p hsa-miR-15a-5p hsa-miR-15b-3p hsa-miR-15b-5p hsa-miR-16-5p hsa-miR-17-3p hsa-miR-17-5p
hsa-miR-181a-5p hsa-miR-181b-5p hsa-miR-181c-5p hsa-miR-182-5p hsa-miR-1825 hsa-miR-1827 hsa-miR-183-5p hsa-miR-186-3p hsa-miR-186-5p hsa-miR-187-5p hsa-miR-188-3p hsa-miR-188-5p hsa-miR-18a-3p hsa-miR-18a-5p hsa-miR-190a-3p hsa-miR-190b-5p hsa-miR-191-5p hsa-miR-1910-3p hsa-miR-1911-3p hsa-miR-1913 hsa-miR-1914-3p hsa-miR-192-5p hsa-miR-193a-3p hsa-miR-193b-3p hsa-miR-193b-5p
hsa-miR-195-5p hsa-miR-196a-5p hsa-miR-196b-3p hsa-miR-197-3p hsa-miR-1976 hsa-miR-199a-5p hsa-miR-199b-5p hsa-miR-19a-3p hsa-miR-19b-3p hsa-miR-200a-3p hsa-miR-200a-5p hsa-miR-200b-3p hsa-miR-200c-3p hsa-miR-200c-5p hsa-miR-202-3p hsa-miR-203a-3p hsa-miR-203b-3p hsa-miR-204-3p hsa-miR-204-5p hsa-miR-205-5p hsa-miR-2054 hsa-miR-206 hsa-miR-20a-3p hsa-miR-20a-5p hsa-miR-20b-5p
hsa-miR-21-3p hsa-miR-21-5p hsa-miR-211-3p hsa-miR-2115-5p hsa-miR-2116-3p hsa-miR-2117 hsa-miR-214-3p hsa-miR-214-5p hsa-miR-215-5p hsa-miR-216a-5p hsa-miR-216b-3p hsa-miR-217-5p hsa-miR-218-2-3p hsa-miR-218-5p hsa-miR-22-3p hsa-miR-221-3p hsa-miR-222-3p hsa-miR-223-3p hsa-miR-223-5p hsa-miR-224-5p hsa-miR-2276-5p hsa-miR-2278 hsa-miR-2355-5p hsa-miR-2392 hsa-miR-23a-3p
hsa-miR-23a-5p hsa-miR-23b-3p hsa-miR-23b-5p hsa-miR-24-3p hsa-miR-2467-3p hsa-miR-25-3p hsa-miR-25-5p hsa-miR-2682-3p hsa-miR-2682-5p hsa-miR-26a-1-3p hsa-miR-26a-2-3p hsa-miR-26a-5p hsa-miR-26b-5p hsa-miR-27a-3p hsa-miR-296-3p hsa-miR-297 hsa-miR-298 hsa-miR-299-3p hsa-miR-299-5p hsa-miR-29a-3p hsa-miR-29a-5p hsa-miR-29b-3p hsa-miR-29c-3p hsa-miR-300 hsa-miR-301a-3p
hsa-miR-301a-5p hsa-miR-301b-3p hsa-miR-302a-3p hsa-miR-302a-5p hsa-miR-302b-3p hsa-miR-302c-3p hsa-miR-302d-3p hsa-miR-302e hsa-miR-3074-5p hsa-miR-30a-5p hsa-miR-30b-3p hsa-miR-30b-5p hsa-miR-30c-1-3p hsa-miR-30c-2-3p hsa-miR-30c-5p hsa-miR-30d-5p hsa-miR-30e-5p hsa-miR-31-3p hsa-miR-31-5p hsa-miR-3115 hsa-miR-3116 hsa-miR-3119 hsa-miR-3120-3p hsa-miR-3121-3p hsa-miR-3122
hsa-miR-3126-3p hsa-miR-3135b hsa-miR-3136-3p hsa-miR-3140-5p hsa-miR-3142 hsa-miR-3143 hsa-miR-3144-3p hsa-miR-3148 hsa-miR-3150a-3p hsa-miR-3150b-3p hsa-miR-3152-3p hsa-miR-3152-5p hsa-miR-3153 hsa-miR-3154 hsa-miR-3155a hsa-miR-3155b hsa-miR-3156-3p hsa-miR-3160-3p hsa-miR-3160-5p hsa-miR-3161 hsa-miR-3163 hsa-miR-3170 hsa-miR-3175 hsa-miR-3178 hsa-miR-3184-5p
hsa-miR-3191-3p hsa-miR-3192-3p hsa-miR-3192-5p hsa-miR-3194-5p hsa-miR-3198 hsa-miR-32-3p hsa-miR-32-5p hsa-miR-3201 hsa-miR-3202 hsa-miR-320a-3p hsa-miR-320e hsa-miR-324-3p hsa-miR-324-5p hsa-miR-329-3p hsa-miR-330-3p hsa-miR-331-3p hsa-miR-335-3p hsa-miR-335-5p hsa-miR-338-3p hsa-miR-339-5p hsa-miR-33a-5p hsa-miR-33b-5p hsa-miR-340-5p hsa-miR-34a-3p hsa-miR-34a-5p
hsa-miR-34b-5p hsa-miR-34c-5p hsa-miR-3605-5p hsa-miR-3609 hsa-miR-361-3p hsa-miR-3614-5p hsa-miR-3617-5p hsa-miR-3619-5p hsa-miR-362-3p hsa-miR-362-5p hsa-miR-363-3p hsa-miR-363-5p hsa-miR-3646 hsa-miR-3649 hsa-miR-3650 hsa-miR-3651 hsa-miR-3652 hsa-miR-3658 hsa-miR-3665 hsa-miR-3666 hsa-miR-3667-3p hsa-miR-367-3p hsa-miR-367-5p hsa-miR-3671 hsa-miR-3672
hsa-miR-3674 hsa-miR-3678-3p hsa-miR-3679-3p hsa-miR-3680-3p hsa-miR-3685 hsa-miR-3688-5p hsa-miR-3689a-3p hsa-miR-3689b-3p hsa-miR-3689c hsa-miR-3689d hsa-miR-3690 hsa-miR-3691-3p hsa-miR-3692-5p hsa-miR-370-3p hsa-miR-370-5p hsa-miR-3714 hsa-miR-371a-5p hsa-miR-372-3p hsa-miR-373-3p hsa-miR-374a-5p hsa-miR-374b-3p hsa-miR-374c-5p hsa-miR-375-3p hsa-miR-376a-3p hsa-miR-376a-5p
hsa-miR-376c-3p hsa-miR-377-3p hsa-miR-377-5p hsa-miR-378a-3p hsa-miR-378a-5p hsa-miR-381-3p hsa-miR-382-3p hsa-miR-382-5p hsa-miR-383-3p hsa-miR-383-5p hsa-miR-384 hsa-miR-3911 hsa-miR-3913-5p hsa-miR-3920 hsa-miR-3921 hsa-miR-3924 hsa-miR-3925-3p hsa-miR-3925-5p hsa-miR-3928-5p hsa-miR-3929 hsa-miR-3939 hsa-miR-3940-3p hsa-miR-3941 hsa-miR-3942-5p hsa-miR-3943
hsa-miR-3973 hsa-miR-3974 hsa-miR-3976 hsa-miR-3978 hsa-miR-410-3p hsa-miR-421 hsa-miR-423-3p hsa-miR-423-5p hsa-miR-424-5p hsa-miR-425-5p hsa-miR-4251 hsa-miR-4254 hsa-miR-4257 hsa-miR-4267 hsa-miR-4270 hsa-miR-4272 hsa-miR-4273 hsa-miR-4276 hsa-miR-4278 hsa-miR-4279 hsa-miR-4283 hsa-miR-4284 hsa-miR-4286 hsa-miR-4287 hsa-miR-4288
hsa-miR-429 hsa-miR-4291 hsa-miR-4294 hsa-miR-4295 hsa-miR-4298 hsa-miR-4301 hsa-miR-4302 hsa-miR-4309 hsa-miR-4310 hsa-miR-4313 hsa-miR-4314 hsa-miR-4316 hsa-miR-432-5p hsa-miR-4323 hsa-miR-4325 hsa-miR-4327 hsa-miR-4328 hsa-miR-4329 hsa-miR-4330 hsa-miR-4418 hsa-miR-4421 hsa-miR-4423-5p hsa-miR-4430 hsa-miR-4433a-3p hsa-miR-4434
hsa-miR-4436b-5p hsa-miR-4438 hsa-miR-4441 hsa-miR-4447 hsa-miR-4453 hsa-miR-4455 hsa-miR-4457 hsa-miR-4458 hsa-miR-4464 hsa-miR-4466 hsa-miR-4468 hsa-miR-4472 hsa-miR-4473 hsa-miR-4477a hsa-miR-4478 hsa-miR-4480 hsa-miR-4481 hsa-miR-4483 hsa-miR-4484 hsa-miR-4487 hsa-miR-4493 hsa-miR-4495 hsa-miR-449a hsa-miR-449c-5p hsa-miR-4500
hsa-miR-4503 hsa-miR-4505 hsa-miR-4506 hsa-miR-450a-1-3p hsa-miR-450b-3p hsa-miR-450b-5p hsa-miR-4510 hsa-miR-4516 hsa-miR-4519 hsa-miR-451a hsa-miR-451b hsa-miR-4520-2-3p hsa-miR-4520-3p hsa-miR-4524a-3p hsa-miR-4524a-5p hsa-miR-4524b-5p hsa-miR-4525 hsa-miR-4528 hsa-miR-4529-3p hsa-miR-4529-5p hsa-miR-4530 hsa-miR-4533 hsa-miR-4534 hsa-miR-4535 hsa-miR-4537
hsa-miR-4538 hsa-miR-454-3p hsa-miR-455-3p hsa-miR-455-5p hsa-miR-4633-3p hsa-miR-4635 hsa-miR-4639-3p hsa-miR-4639-5p hsa-miR-4641 hsa-miR-4643 hsa-miR-4645-3p hsa-miR-4646-5p hsa-miR-4648 hsa-miR-4649-3p hsa-miR-4651 hsa-miR-4653-3p hsa-miR-4653-5p hsa-miR-4654 hsa-miR-4659a-3p hsa-miR-4659b-3p hsa-miR-466 hsa-miR-4661-5p hsa-miR-4662a-5p hsa-miR-4665-5p hsa-miR-4666a-3p
hsa-miR-4668-5p hsa-miR-4670-3p hsa-miR-4676-5p hsa-miR-4684-5p hsa-miR-4685-3p hsa-miR-4685-5p hsa-miR-4687-5p hsa-miR-4688 hsa-miR-4690-5p hsa-miR-4691-5p hsa-miR-4693-3p hsa-miR-4694-5p hsa-miR-4695-5p hsa-miR-4696 hsa-miR-4698 hsa-miR-4701-3p hsa-miR-4701-5p hsa-miR-4703-5p hsa-miR-4707-3p hsa-miR-4709-3p hsa-miR-4709-5p hsa-miR-4710 hsa-miR-4711-3p hsa-miR-4712-3p hsa-miR-4713-3p
hsa-miR-4713-5p hsa-miR-4716-3p hsa-miR-4717-5p hsa-miR-4720-3p hsa-miR-4722-3p hsa-miR-4722-5p hsa-miR-4723-5p hsa-miR-4724-5p hsa-miR-4728-5p hsa-miR-4731-3p hsa-miR-4731-5p hsa-miR-4732-5p hsa-miR-4739 hsa-miR-4742-5p hsa-miR-4745-5p hsa-miR-4746-3p hsa-miR-4747-5p hsa-miR-4748 hsa-miR-4751 hsa-miR-4756-5p hsa-miR-4757-5p hsa-miR-4760-5p hsa-miR-4762-3p hsa-miR-4763-5p hsa-miR-4765
hsa-miR-4766-5p hsa-miR-4768-3p hsa-miR-4768-5p hsa-miR-4769-5p hsa-miR-4774-3p hsa-miR-4775 hsa-miR-4776-5p hsa-miR-4779 hsa-miR-4780 hsa-miR-4781-3p hsa-miR-4784 hsa-miR-4789-3p hsa-miR-4789-5p hsa-miR-4790-3p hsa-miR-4791 hsa-miR-4793-5p hsa-miR-4795-3p hsa-miR-4796-3p hsa-miR-4797-5p hsa-miR-4801 hsa-miR-4802-5p hsa-miR-4803 hsa-miR-4804-3p hsa-miR-483-3p hsa-miR-483-5p
hsa-miR-484 hsa-miR-485-5p hsa-miR-486-3p hsa-miR-486-5p hsa-miR-489-3p hsa-miR-490-3p hsa-miR-491-5p hsa-miR-492 hsa-miR-493-5p hsa-miR-494-3p hsa-miR-494-5p hsa-miR-497-3p hsa-miR-497-5p hsa-miR-5004-5p hsa-miR-5007-3p hsa-miR-5008-5p hsa-miR-500a-3p hsa-miR-500a-5p hsa-miR-5010-5p hsa-miR-5011-5p hsa-miR-502-5p hsa-miR-503-5p hsa-miR-504-3p hsa-miR-505-3p hsa-miR-505-5p
hsa-miR-507 hsa-miR-508-3p hsa-miR-508-5p hsa-miR-5088-3p hsa-miR-5089-5p hsa-miR-509-3-5p hsa-miR-509-5p hsa-miR-5093 hsa-miR-510-3p hsa-miR-511-3p hsa-miR-512-3p hsa-miR-513b-5p hsa-miR-5186 hsa-miR-518a-5p hsa-miR-518c-3p hsa-miR-5193 hsa-miR-5194 hsa-miR-5196-3p hsa-miR-5196-5p hsa-miR-5197-3p hsa-miR-519a-3p hsa-miR-519b-3p hsa-miR-519c-3p hsa-miR-519d-3p hsa-miR-520a-3p
hsa-miR-520b-3p hsa-miR-520c-3p hsa-miR-520d-3p hsa-miR-520d-5p hsa-miR-520e-3p hsa-miR-520f-3p hsa-miR-520g-3p hsa-miR-520h hsa-miR-524-5p hsa-miR-526b-3p hsa-miR-526b-5p hsa-miR-527 hsa-miR-532-3p hsa-miR-539-5p hsa-miR-541-3p hsa-miR-543 hsa-miR-544a hsa-miR-548a-5p hsa-miR-548aa hsa-miR-548ab hsa-miR-548ac hsa-miR-548ad-5p hsa-miR-548ae-5p hsa-miR-548ah-5p hsa-miR-548ak
hsa-miR-548am-5p hsa-miR-548an hsa-miR-548ap-3p hsa-miR-548ap-5p hsa-miR-548aq-5p hsa-miR-548ar-5p hsa-miR-548as-3p hsa-miR-548as-5p hsa-miR-548at-3p hsa-miR-548au-5p hsa-miR-548av-3p hsa-miR-548av-5p hsa-miR-548aw hsa-miR-548ay-3p hsa-miR-548ay-5p hsa-miR-548b-5p hsa-miR-548bb-3p hsa-miR-548bb-5p hsa-miR-548c-3p hsa-miR-548c-5p hsa-miR-548d-3p hsa-miR-548d-5p hsa-miR-548e-5p hsa-miR-548h-3p hsa-miR-548h-5p
hsa-miR-548i hsa-miR-548j-5p hsa-miR-548k hsa-miR-548l hsa-miR-548n hsa-miR-548o-5p hsa-miR-548t-3p hsa-miR-548u hsa-miR-548v hsa-miR-548w hsa-miR-548y hsa-miR-548z hsa-miR-550a-3p hsa-miR-555 hsa-miR-557 hsa-miR-5571-3p hsa-miR-558 hsa-miR-5580-3p hsa-miR-5584-3p hsa-miR-5586-3p hsa-miR-5587-3p hsa-miR-5589-5p hsa-miR-559 hsa-miR-5590-3p hsa-miR-562
hsa-miR-564 hsa-miR-567 hsa-miR-5680 hsa-miR-5681a hsa-miR-5682 hsa-miR-5683 hsa-miR-5690 hsa-miR-5692a hsa-miR-5692b hsa-miR-5692c hsa-miR-5693 hsa-miR-5697 hsa-miR-5698 hsa-miR-5699-3p hsa-miR-570-3p hsa-miR-5703 hsa-miR-5704 hsa-miR-571 hsa-miR-574-5p hsa-miR-575 hsa-miR-577 hsa-miR-578 hsa-miR-5787 hsa-miR-579-3p hsa-miR-580-3p
hsa-miR-580-5p hsa-miR-584-5p hsa-miR-585-5p hsa-miR-588 hsa-miR-591 hsa-miR-593-3p hsa-miR-595 hsa-miR-597-5p hsa-miR-603 hsa-miR-605-3p hsa-miR-605-5p hsa-miR-607 hsa-miR-6072 hsa-miR-6074 hsa-miR-6077 hsa-miR-608 hsa-miR-6081 hsa-miR-6083 hsa-miR-6086 hsa-miR-6089 hsa-miR-609 hsa-miR-6090 hsa-miR-6126 hsa-miR-6127 hsa-miR-6129
hsa-miR-613 hsa-miR-6130 hsa-miR-6131 hsa-miR-6133 hsa-miR-6134 hsa-miR-615-3p hsa-miR-6165 hsa-miR-617 hsa-miR-618 hsa-miR-619-5p hsa-miR-623 hsa-miR-624-3p hsa-miR-625-5p hsa-miR-627-3p hsa-miR-628-5p hsa-miR-632 hsa-miR-633 hsa-miR-638 hsa-miR-641 hsa-miR-644a hsa-miR-646 hsa-miR-648 hsa-miR-6499-3p hsa-miR-6500-3p hsa-miR-6500-5p
hsa-miR-6501-5p hsa-miR-6502-3p hsa-miR-6504-3p hsa-miR-6506-5p hsa-miR-6507-5p hsa-miR-6509-3p hsa-miR-651-3p hsa-miR-6511a-3p hsa-miR-6511a-5p hsa-miR-6511b-3p hsa-miR-6512-3p hsa-miR-6512-5p hsa-miR-6513-3p hsa-miR-6513-5p hsa-miR-6514-3p hsa-miR-6515-3p hsa-miR-6516-5p hsa-miR-652-3p hsa-miR-652-5p hsa-miR-654-5p hsa-miR-655-3p hsa-miR-656-3p hsa-miR-656-5p hsa-miR-658 hsa-miR-659-5p
hsa-miR-660-3p hsa-miR-662 hsa-miR-663b hsa-miR-664b-3p hsa-miR-665 hsa-miR-670-3p hsa-miR-671-5p hsa-miR-6720-5p hsa-miR-6727-3p hsa-miR-6728-3p hsa-miR-6729-3p hsa-miR-6731-5p hsa-miR-6732-5p hsa-miR-6733-3p hsa-miR-6733-5p hsa-miR-6734-5p hsa-miR-6736-5p hsa-miR-6738-5p hsa-miR-6739-5p hsa-miR-6740-3p hsa-miR-6741-5p hsa-miR-6742-3p hsa-miR-6743-5p hsa-miR-6744-3p hsa-miR-6744-5p
hsa-miR-6745 hsa-miR-6746-5p hsa-miR-6747-3p hsa-miR-6747-5p hsa-miR-6748-3p hsa-miR-6748-5p hsa-miR-6749-3p hsa-miR-675-5p hsa-miR-6750-5p hsa-miR-6752-3p hsa-miR-6752-5p hsa-miR-6753-3p hsa-miR-6753-5p hsa-miR-6754-5p hsa-miR-6756-3p hsa-miR-6756-5p hsa-miR-6758-5p hsa-miR-6760-5p hsa-miR-6761-5p hsa-miR-6763-5p hsa-miR-6765-5p hsa-miR-6766-5p hsa-miR-6768-3p hsa-miR-6769a-3p hsa-miR-6769a-5p
hsa-miR-6769b-5p hsa-miR-6770-5p hsa-miR-6772-5p hsa-miR-6777-3p hsa-miR-6778-3p hsa-miR-6778-5p hsa-miR-6779-5p hsa-miR-6780a-3p hsa-miR-6780a-5p hsa-miR-6780b-3p hsa-miR-6781-3p hsa-miR-6781-5p hsa-miR-6782-3p hsa-miR-6782-5p hsa-miR-6783-3p hsa-miR-6784-5p hsa-miR-6785-5p hsa-miR-6788-5p hsa-miR-6791-3p hsa-miR-6792-3p hsa-miR-6792-5p hsa-miR-6794-3p hsa-miR-6794-5p hsa-miR-6797-5p hsa-miR-6798-5p
hsa-miR-6799-5p hsa-miR-6805-5p hsa-miR-6806-3p hsa-miR-6807-5p hsa-miR-6808-5p hsa-miR-6809-5p hsa-miR-6811-3p hsa-miR-6812-3p hsa-miR-6813-3p hsa-miR-6814-5p hsa-miR-6815-5p hsa-miR-6817-3p hsa-miR-6818-3p hsa-miR-6818-5p hsa-miR-6821-5p hsa-miR-6822-5p hsa-miR-6825-5p hsa-miR-6826-5p hsa-miR-6828-5p hsa-miR-6829-3p hsa-miR-6832-3p hsa-miR-6832-5p hsa-miR-6833-3p hsa-miR-6834-3p hsa-miR-6836-3p
hsa-miR-6837-5p hsa-miR-6838-5p hsa-miR-6840-3p hsa-miR-6840-5p hsa-miR-6842-3p hsa-miR-6842-5p hsa-miR-6845-3p hsa-miR-6846-5p hsa-miR-6847-3p hsa-miR-6847-5p hsa-miR-6848-5p hsa-miR-6849-3p hsa-miR-6851-3p hsa-miR-6851-5p hsa-miR-6852-5p hsa-miR-6855-5p hsa-miR-6856-5p hsa-miR-6858-3p hsa-miR-6861-3p hsa-miR-6864-3p hsa-miR-6865-5p hsa-miR-6866-3p hsa-miR-6867-5p hsa-miR-6868-3p hsa-miR-6869-5p
hsa-miR-6870-3p hsa-miR-6870-5p hsa-miR-6871-3p hsa-miR-6871-5p hsa-miR-6873-3p hsa-miR-6874-5p hsa-miR-6875-3p hsa-miR-6878-5p hsa-miR-6880-5p hsa-miR-6881-3p hsa-miR-6882-5p hsa-miR-6883-5p hsa-miR-6884-5p hsa-miR-6885-3p hsa-miR-6886-3p hsa-miR-6887-3p hsa-miR-6889-3p hsa-miR-6890-3p hsa-miR-6891-3p hsa-miR-6893-3p hsa-miR-6893-5p hsa-miR-6894-3p hsa-miR-6894-5p hsa-miR-6895-3p hsa-miR-7-5p
hsa-miR-7106-3p hsa-miR-7106-5p hsa-miR-7107-3p hsa-miR-7108-3p hsa-miR-7110-3p hsa-miR-7110-5p hsa-miR-7111-3p hsa-miR-7111-5p hsa-miR-7112-3p hsa-miR-7113-3p hsa-miR-7113-5p hsa-miR-7151-3p hsa-miR-7151-5p hsa-miR-7152-5p hsa-miR-7154-3p hsa-miR-7155-3p hsa-miR-7155-5p hsa-miR-7156-5p hsa-miR-7157-5p hsa-miR-7159-5p hsa-miR-7160-5p hsa-miR-7161-5p hsa-miR-7162-3p hsa-miR-718 hsa-miR-744-3p
hsa-miR-744-5p hsa-miR-7515 hsa-miR-758-5p hsa-miR-759 hsa-miR-761 hsa-miR-765 hsa-miR-766-3p hsa-miR-766-5p hsa-miR-767-5p hsa-miR-769-3p hsa-miR-769-5p hsa-miR-7703 hsa-miR-7847-3p hsa-miR-7850-5p hsa-miR-7851-3p hsa-miR-7853-5p hsa-miR-7854-3p hsa-miR-7856-5p hsa-miR-7975 hsa-miR-7977 hsa-miR-8054 hsa-miR-8055 hsa-miR-8057 hsa-miR-8061 hsa-miR-8062
hsa-miR-8070 hsa-miR-8076 hsa-miR-8079 hsa-miR-8082 hsa-miR-8083 hsa-miR-8084 hsa-miR-8085 hsa-miR-8089 hsa-miR-8485 hsa-miR-873-3p hsa-miR-874-5p hsa-miR-875-3p hsa-miR-875-5p hsa-miR-877-3p hsa-miR-887-5p hsa-miR-888-5p hsa-miR-889-3p hsa-miR-889-5p hsa-miR-891a-3p hsa-miR-892b hsa-miR-9-3p hsa-miR-9-5p hsa-miR-922 hsa-miR-92a-1-5p hsa-miR-92a-2-5p
hsa-miR-92a-3p hsa-miR-92b-3p hsa-miR-93-5p hsa-miR-936 hsa-miR-939-3p hsa-miR-939-5p hsa-miR-940 hsa-miR-942-5p hsa-miR-944 hsa-miR-9500 hsa-miR-96-5p hsa-miR-98-3p hsa-miR-98-5p hsa-miR-99a-5p

microRNA set: cytoplasmic side of plasma membrane (GO:0009898)
